Organism: Homo sapiens
Source: Enrichr library Virus-Host PPI P-HIPSTer 2020
Set type: human proteins that interact, or are predicted to interact, with a virus or viral protein
Resource: http://phipster.org/

Genes (34):
- APP (amyloid beta precursor protein)
- ATM (ATM serine/threonine kinase)
- BRCA1 (BRCA1 DNA repair associated)
- CD8A (CD8 subunit alpha)
- ELAVL1 (ELAV like RNA binding protein 1)
- FN1 (fibronectin 1)
- GRB2 (growth factor receptor bound protein 2)
- NPM1 (nucleophosmin 1)
- RAD23B (RAD23 nucleotide excision repair protein B)
- RB1 (RB transcriptional corepressor 1)
- RBL1 (RB transcriptional corepressor like 1)
- RBL2 (RB transcriptional corepressor like 2)
- SFN (stratifin)
- SQSTM1 (sequestosome 1)
- SRC (SRC proto-oncogene, non-receptor tyrosine kinase)
- STAT1 (signal transducer and activator of transcription 1)
- STAT3 (signal transducer and activator of transcription 3)
- SUMO1 (small ubiquitin like modifier 1)
- TAP2 (transporter 2, ATP binding cassette subfamily B member)
- TARS1 (threonyl-tRNA synthetase 1)
- TERF1 (telomeric repeat binding factor 1)
- TERF2 (telomeric repeat binding factor 2)
- TK1 (thymidine kinase 1)
- TP53 (tumor protein p53)
- TRIM28 (tripartite motif containing 28)
- UBC (ubiquitin C)
- VCAM1 (vascular cell adhesion molecule 1)
- VCP (valosin containing protein)
- YWHAB (tyrosine 3-monooxygenase/tryptophan 5-monooxygenase activation protein beta)
- YWHAE (tyrosine 3-monooxygenase/tryptophan 5-monooxygenase activation protein epsilon)
- YWHAG (tyrosine 3-monooxygenase/tryptophan 5-monooxygenase activation protein gamma)
- YWHAH (tyrosine 3-monooxygenase/tryptophan 5-monooxygenase activation protein eta)
- YWHAQ (tyrosine 3-monooxygenase/tryptophan 5-monooxygenase activation protein theta)
- YWHAZ (tyrosine 3-monooxygenase/tryptophan 5-monooxygenase activation protein zeta)

Gene list: Human papillomavirus 139 replication protein (gene: E1)
